mRNA_NANOG_16518401
Homo sapiens, Harmonizome dataset ESCAPE Omics Signatures of Genes and Proteins for Stem Cells

Study: PMID:16518401
Set type: PubMedID
Association: gene-PubMedID associations by PubMedID of publication reporting gene signature
Measurement: association by data aggregation

Positive association (102):
- SLC6A15 (solute carrier family 6 member 15)
- GCAT (glycine C-acetyltransferase)
- OOEP (oocyte expressed protein)
- LCK (LCK proto-oncogene, Src family tyrosine kinase)
- NDRG2 (NDRG family member 2)
- FBLIM1 (filamin binding LIM protein 1)
- ZIC5 (Zic family zinc finger 5)
- GLI2 (GLI family zinc finger 2)
- DTX1 (deltex E3 ubiquitin ligase 1)
- PYCR1 (pyrroline-5-carboxylate reductase 1)
- TTI1 (TELO2 interacting protein 1)
- G2E3 (G2/M-phase specific E3 ubiquitin protein ligase)
- MCF2 (MCF.2 cell line derived transforming sequence)
- SMC1B (structural maintenance of chromosomes 1B)
- TPI1 (triosephosphate isomerase 1)
- JAM2 (junctional adhesion molecule 2)
- ALDOC (aldolase, fructose-bisphosphate C)
- MMUT (methylmalonyl-CoA mutase)
- TEX14 (testis expressed 14, intercellular bridge forming factor)
- SAMTOR (S-adenosylmethionine sensor upstream of mTORC1)
- SORL1 (sortilin related receptor 1)
- MICAL1 (microtubule associated monooxygenase, calponin and LIM domain containing 1)
- CCNG2 (cyclin G2)
- SYCP3 (synaptonemal complex protein 3)
- BMF (Bcl2 modifying factor)
- HCK (HCK proto-oncogene, Src family tyrosine kinase)
- PDK1 (pyruvate dehydrogenase kinase 1)
- GPC3 (glypican 3)
- LIMA1 (LIM domain and actin binding 1)
- APOBEC3B (apolipoprotein B mRNA editing enzyme catalytic subunit 3B)
- KIT (KIT proto-oncogene, receptor tyrosine kinase)
- FSTL1 (follistatin like 1)
- BHLHE40 (basic helix-loop-helix family member e40)
- NUP62 (nucleoporin 62)
- A2M (alpha-2-macroglobulin)
- TCL1A (TCL1 family AKT coactivator A)
- B4GALNT4 (beta-1,4-N-acetyl-galactosaminyltransferase 4)
- SLC16A3 (solute carrier family 16 member 3)
- STAG3 (STAG3 cohesin complex component)
- QPRT (quinolinate phosphoribosyltransferase)
- ANP32A (acidic nuclear phosphoprotein 32 family member A)
- ERAS (ES cell expressed Ras)
- MARCKS (myristoylated alanine rich protein kinase C substrate)
- LIN7C (lin-7 cell polarity scaffold C)
- TET2 (tet methylcytosine dioxygenase 2)
- TST (thiosulfate sulfurtransferase)
- FYTTD1 (forty-two-three domain containing 1)
- CEP55 (centrosomal protein 55)
- LDHB (lactate dehydrogenase B)
- PNMA2 (PNMA family member 2)
- BNIP3 (BCL2 interacting protein 3)
- CDYL2 (chromodomain Y like 2)
- ESRRB (estrogen related receptor beta)
- SLC7A3 (solute carrier family 7 member 3)
- ZNF799 (zinc finger protein 799)
- CLYBL (citramalyl-CoA lyase)
- H1-0 (H1.0 linker histone)
- PCLAF (PCNA clamp associated factor)
- IER3 (immediate early response 3)
- DNAJC6 (DnaJ heat shock protein family (Hsp40) member C6)
- IFITM2 (interferon induced transmembrane protein 2)
- LRRC2 (leucine rich repeat containing 2)
- CDC73 (cell division cycle 73)
- FZD5 (frizzled class receptor 5)
- INHBB (inhibin subunit beta B)
- PATL2 (PAT1 homolog 2)
- ACTN3 (actinin alpha 3)
- STAT6 (signal transducer and activator of transcription 6)
- MANBA (mannosidase beta)
- IFITM1 (interferon induced transmembrane protein 1)
- IFT43 (intraflagellar transport 43)
- PFKP (phosphofructokinase, platelet)
- LRRC34 (leucine rich repeat containing 34)
- PPP1R14A (protein phosphatase 1 regulatory inhibitor subunit 14A)
- SLC11A1 (solute carrier family 11 member 1)
- HSF2BP (heat shock transcription factor 2 binding protein)
- EGLN3 (egl-9 family hypoxia inducible factor 3)
- NAMPT (nicotinamide phosphoribosyltransferase)
- EGR1 (early growth response 1)
- FGF17 (fibroblast growth factor 17)
- IDI1 (isopentenyl-diphosphate delta isomerase 1)
- PRELID2 (PRELI domain containing 2)
- CADM1 (cell adhesion molecule 1)
- FHOD3 (formin homology 2 domain containing 3)
- FUT9 (fucosyltransferase 9)
- COXFA4L2 (cytochrome c oxidase hypoxia associated subunit FA4L2)
- ANKRD37 (ankyrin repeat domain 37)
- IGF2BP2 (insulin like growth factor 2 mRNA binding protein 2)
- KAT6B (lysine acetyltransferase 6B)
- SFRP1 (secreted frizzled related protein 1)
- NANOG (Nanog homeobox)
- PYCARD (PYD and CARD domain containing)
- PLAC8 (placenta associated 8)
- PDCL2 (phosducin like 2)
- POLR3G (RNA polymerase III subunit G)
- GNG3 (G protein subunit gamma 3)
- ZNF266 (zinc finger protein 266)
- FGF4 (fibroblast growth factor 4)
- FXYD6 (FXYD domain containing ion transport regulator 6)
- COBL (cordon-bleu WH2 repeat protein)
- MRAS (muscle RAS oncogene homolog)
- TUBB2B (tubulin beta 2B class IIb)

Negative association (138):
GADD45G, SDC4, PROCR, PMAIP1, CWC22, PLK2, ACYP2, LGALS1, PHLDA1, CRCT1, ADAMTS9, HS6ST2, EDN2, EIF1AX, H4C6, LRPAP1, HMOX1, NELFA, CYP7B1, ABHD5, LMX1A, H4C11, GLRX2, CDKN1C, SELENOP,
TDRD3, PCDH8, RPL13, SCAMP1, ZFAND2A, CPB2, STOX1, H4C1, SOS2, H1-2, CYP2S1, GLIS2, SLC30A2, PHLDA3, PIERCE1, PDRG1, MEP1B, GADD45B, H2BC3, SPTA1, CCN1, FGFBP1, ANXA1, PLK3, TFPI,
PON2, H4C4, MGLL, H4C3, GABRA1, NAT8B, H2BC8, STK31, COBLL1, ASCL2, NAALAD2, SNAI1, ZNF560, SLC4A2, KRTAP4-4, PLAGL1, SPTBN1, PHC2, IGFBP3, USP17L5, NOCT, PLA2G7, PDGFRL, PSIP1, GCM2,
COCH, H4C8, GATA3, BHMT, MYL11, GATA2, RPS3, SLC25A20, PERP, ABHD3, GLIPR1, MFAP3L, SFMBT2, HACD2, MBNL3, HECA, DMKN, POU4F2, PRICKLE1, LXN, H4C12, LURAP1L, LDOC1, H4C9, TBX20,
NODAL, DDX4, H4C16, MLANA, GBX2, H4C2, BMI1, MEX3B, PLAUR, SPESP1, ID1, PMM2, LRRC28, TAX1BP3, PDZD2, PDGFA, FOLR1, VGLL3, CCN2, CALML4, ITGA8, SLC40A1, PEG10, FOXA1, H4C14,
HSPA1B, PLPP3, PLAC1, ARG2, NEFL, ANXA3, SGCE, SATB2, S100A6, FGF1, ID2, LDLRAP1, TRIM43
